CGRP receptor complex
Canis lupus familiaris, Gene Ontology annotations

A transmembrane, G protein-coupled signaling receptor complex recognized by calcitonin gene-related peptides (CGRP).

Identifier: GO:1990406
Synonyms: calcitonin gene-related polypeptide receptor complex; Calcitonin-gene-related peptide receptor complex; CGRP-R complex
Parent terms: is a calcitonin family receptor complex
Aspect: cellular component
Evidence codes: IEA electronic annotation

Genes annotated directly (1):
- RAMP1 (receptor activity modifying protein 1): part of, IEA
